# StemCell_Lambert09_185genes

Organism: Homo sapiens
Source: GeneSigDB
Tissue: Stem Cell
Study organism: Human
Platform: affy_U133Plus2
Source paper: PMID 19946333, SuppTable21

Supplementary Table 2. List of 185 genes whose expression is changed in the p53 mutant expressing Saos-2-His273 cells after 6 and 12 hours of PRIMA-1MET treatment.

Genes (143):
AATF, AC069281.1, AC090699.1, AC112641.1, ADAMTS10, AKAP9, AL591845.1, ALKBH5, ANAPC7, ANLN, AP1B1, APC2, ARPIN-AP3S2, ARVCF, ASF1A, ATG9A, BICC1, CAPS, CARD10, CASC3, CD81, CDH24, CEP57, CKAP4, CNN2,
COLGALT1, CPTP, CTC-547D20.1, CYP4X1, DCAF7, DDX54, DENND1B, DFFA, DLG4, DNAJB2, DNAJC21, DOHH, DR1, ECHDC1, EIF1B, EIF5, FAM161A, FBXO45, FCHO1, FOXC1, FTLP3, FZD7, GADD45B, GOLGA2, GP1BB,
GPBP1L1, GPX8, GRIN2A, GTPBP2, HAPSTR1, HMCN2, IGFBP7, IL34, JMJD6, KDELR2, LACC1, LIMK2, MAFG, MAP4, MAPK1, MCL1, MDN1, MFHAS1, MRPS10, NISCH, NOL10, NTAQ1, OTUD5, OXER1, PDS5A,
PEA15, PER3, PITPNB, PKD1P1, PLA2G4F, PLEKHA4, PMAIP1, PMEPA1, PRPF4, PRRC2A, PSMA3, PTCH1, RAD23A, RAD23B, RANGAP1, RARRES2, RBM41, RETREG2, RFLNB, RIMOC1, RNF26, RP11-231C14.4, RP11-277L2.2, RP11-325F22.4, RP11-700P18.1,
SAPCD1, SCNN1A, SCOC, SHISA4, SHISA5, SLC1A4, SLC7A1, SLC7A5, SPAG16, SPCS3, SPIN3, SPINDOC, SSBP4, SSU72, STK11, SVIL-AS1, TDRKH, TLE4, TLNRD1, TMEM119, TMEM67, TMEM97, TPBG, TRIM5, TRPM7,
TTTY14, U6, UBE2D3, UBE2QL1, UBQLN2, VCL, VEGFA, VOPP1, WIPF2, WSB1, XBP1, YWHAG, YY1, ZBTB21, ZKSCAN7, ZNF444, ZNF473, ZNF503
